Organism: Rattus norvegicus
Source: miEAA, GO Annotations indirect mature

microRNAs (3):
rno-miR-290 rno-miR-30a-5p rno-miR-350

microRNA set: cellular response to amino acid starvation (GO:0034198)
